Increased Circulating Follicle Stimulating Hormone Level MP:0001750
Mus musculus, Enrichr library MGI Mammalian Phenotype Level 4 2024

Set type: genes associated with a phenotype
Resource: http://www.informatics.jax.org/

Genes (41):
Inhbb, Foxo3, Cpeb3, Fancl, Inha, Adrm1, Agpat1, Xpa, Esr1, Cyp19a1, Pik3cb, Gdf9, Cdkn2d, Vdr, Fshr, Faap100, Psen1, Trim37, Mir505, Ptdss2, Plk4, Zglp1, Olfm1, Tsc22d3, Lhx9,
Pcyt1b, Csnk1g2, Chst8, Gpr3, Taf4b, Mkrn3, Ar, Afp, Six5, Npc1, Tmco1, Ptgs2, Bcl2l2, Lhcgr, Tgfbr3l, Inhba
